Set: positive regulation of proteasomal ubiquitin-dependent protein catabolic process (GO:0032436)
Species: Caenorhabditis elegans
Database: WormEnrichr library Coexpression Predicted GO Biological Process 2018
Set type: genes predicted for the term from their co-expression with genes already linked to it

Genes (54):
- act-2 (Actin-2)
- air-1 (Aurora kinase)
- bath-41 (BTB and MATH domain-containing protein 41)
- bath-42 (BTB and MATH domain-containing protein 42)
- cdk-1 (Cyclin-dependent kinase 1)
- cdl-1 (Histone RNA hairpin-binding protein)
- cpna-3 (VWFA domain-containing protein)
- cyb-1 (G2/mitotic-specific cyclin-B1)
- cyb-2.2 (Cyclin N-terminal domain-containing protein)
- cyy-1 (Cyclin-Y)
- dscc-1 (Sister chromatid cohesion protein DCC1)
- dvc-1 (DNA-dependent metalloprotease dvc-1)
- fem-3 (Sex-determination protein fem-3)
- fsn-1 (F-box/SPRY domain-containing protein 1)
- fzy-1 (WD repeat-containing protein fzy-1)
- gld-3 (Defective in germ line development protein 3)
- hel-1 (Spliceosome RNA helicase DDX39B homolog)
- inx-22 (Innexin)
- lag-1 (Suppressor of hairless protein homolog)
- lin-53 (putative histone-binding protein lin-53)
- lin-54 (CRC domain-containing protein;Protein lin-54)
- mcm-7 (DNA replication licensing factor MCM7)
- meg-2 (Protein meg-2)
- mei-1 (Meiotic spindle formation protein mei-1)
- mel-26 (Protein maternal effect lethal 26;Protein roadkill)
- mex-6 (Zinc finger protein mex-6)
- mig-32 (Polycomb group RING finger protein 3 homolog mig-32)
- mrg-1 (Mortality factor related protein 1)
- mvb-12 (Multivesicular body subunit 12A)
- nasp-2 (Tetratricopeptide SHNi-TPR domain-containing protein)
- nfyc-1 (Nuclear transcription factor Y subunit nfyc-1)
- npp-18 (Nucleoporin SEH1)
- npp-19 (Nucleoporin NUP35)
- nyn-2 (Zc3h12a-like Ribonuclease NYN domain-containing protein)
- pap-1 (Poly(A) polymerase)
- pcn-1 (Proliferating cell nuclear antigen)
- pen-2 (Gamma-secretase subunit pen-2)
- pig-1 (Maternal embryonic leucine zipper kinase)
- pigv-1 (GPI mannosyltransferase pigv-1)
- plk-1 (Serine/threonine-protein kinase plk-1)
- pmlr-1 (FHA domain-containing protein)
- pos-1 (RNA-binding protein pos-1)
- puf-6 (Pumilio domain-containing protein 6)
- rad-51 (DNA repair protein RAD51 homolog)
- ran-1 (GTP-binding nuclear protein ran-1)
- rfc-3 (Replication factor C subunit 3)
- spn-4 (RRM domain-containing protein)
- sur-6 (Serine/threonine-protein phosphatase 2A regulatory subunit sur-6)
- tbg-1 (Tubulin gamma chain)
- tbp-1 (TATA-box-binding protein)
- tdpt-1 (5'-tyrosyl-DNA phosphodiesterase)
- tsp-12 (Tetraspanin-12)
- wdr-5.1 (WD repeat-containing protein wdr-5.1)
- zen-4 (Kinesin-like protein)
